Organism: Homo sapiens
Source: DSigDB
Evidence: text mining of abstracts

Genes named with it (20):
- AATF (apoptosis antagonizing transcription factor): PMID 20842598, 22012612, 19811797, 24672318, 21800056, 24025056
- ADGRL3 (adhesion G protein-coupled receptor L3): PMID 22851411, 22851411, 22508465, 22508465, 22486528
- ADRA2A (adrenoceptor alpha 2A): PMID 23824524, 21103886, 23609393, 23083021, 23083021, 23856854
- AKR1B1 (aldo-keto reductase family 1 member B): PMID 24289907, 20195588, 23914751, 22247615, 21332245, 23234585
- BDNF-AS (BDNF antisense RNA): PMID 24563186, 23933054, 20561592, 22833365, 21907264, 24486851
- COMT (catechol-O-methyltransferase): PMID 22149470, 24035255, 21550019, 20088618, 22024001
- CYREN (cell cycle regulator of NHEJ): PMID 23660970, 24188171, 23184398, 23165220, 20823246, 22266414
- DDR2 (discoidin domain receptor tyrosine kinase 2): PMID 20513229, 19931852, 20166797, 20309682, 24045603, 24203679
- EDA (ectodysplasin A): PMID 22040860, 22306242, 22248440, 22995580, 23269378
- GCH1 (GTP cyclohydrolase 1): PMID 24961199, 20211696, 21907264, 22458761, 20826448, 20832057
- GJB6 (gap junction protein beta 6): PMID 22040860, 22306242, 21889544, 22248440, 22995580, 23269378
- HTR4 (5-hydroxytryptamine receptor 4): PMID 21376076, 23657439, 24917544, 24196946, 24196946, 24928616
- HTT (huntingtin): PMID 23748891, 20569447, 20569447, 20569447, 20610163, 23856854
- NONO (non-POU domain containing octamer binding): PMID 19703479, 22491963, 22596015, 25080137, 24330987
- PHETA1 (PH domain containing endocytic trafficking adaptor 1): PMID 23104969, 23104969, 22688218, 20097249, 20097249, 24350812
- SLC18A1 (solute carrier family 18 member A1): PMID 20493667, 21246604, 22075521, 21365590, 21365590, 21365590
- SLC6A3 (solute carrier family 6 member 3): PMID 24813374, 20862396, 22154896, 23672833, 23541676, 21276244
- SLC7A1 (solute carrier family 7 member 1): PMID 21499268, 24855887, 22012612, 22968482, 22968482
- TACR2 (tachykinin receptor 2): PMID 23262298, 23262298, 20646063, 20593420, 20593420, 21747399
- TSPAN1 (tetraspanin 1): PMID 23185385, 23185385, 21127421, 20691429, 22405810, 21800042

Compound: Focalin
